E2F1 (E2F transcription factor 1) (part 1 of 8)
Homo sapiens, GTRD 20.06

Method: at least one ChIP-seq meta-cluster of the factor in the promoter, -1000 to +100 bp from the transcription start site

Bound genes (24334):
7SK A1BG A1BG-AS1 A1CF A2M A2M-AS1 A2ML1 A2MP1 A4GALT A4GNT AAAS AACS AACSP1 AADACL4 AADAT AAGAB AAK1 AAMDC AAMP AANAT AAR2 AARD AARS1 AARS2 AARSD1
AASDH AASDHPPT AASS AATBC AATF ABALON ABAT ABCA1 ABCA10 ABCA11P ABCA13 ABCA15P ABCA17P ABCA2 ABCA3 ABCA4 ABCA5 ABCA7 ABCA8 ABCB1 ABCB10 ABCB4 ABCB6 ABCB7 ABCB8
ABCB9 ABCC1 ABCC10 ABCC11 ABCC12 ABCC13 ABCC3 ABCC4 ABCC5 ABCC5-AS1 ABCC6 ABCC6P1 ABCC8 ABCC9 ABCD1 ABCD2 ABCD3 ABCD4 ABCE1 ABCF1 ABCF2 ABCF3 ABCG1 ABCG2 ABCG4
ABHD1 ABHD10 ABHD11 ABHD12 ABHD12B ABHD13 ABHD14A ABHD14A-ACY1 ABHD14B ABHD15 ABHD16A ABHD17A ABHD17B ABHD17C ABHD18 ABHD2 ABHD3 ABHD4 ABHD5 ABHD6 ABHD8 ABI1 ABI2 ABI3 ABI3BP
ABITRAM ABL1 ABL2 ABLIM1 ABLIM2 ABLIM3 ABR ABRACL ABRAXAS1 ABRAXAS1P1 ABRAXAS2 ABT1 ABTB1 ABTB2 ABTB3 AC000035.1 AC000403.1 AC001226.1 AC002094.4 AC002128.1 AC002310.2 AC002310.4 AC002368.1 AC002428.1 AC002456.1
AC002470.1 AC002511.1 AC002551.1 AC003070.1 AC003101.2 AC003102.1 AC003685.1 AC003965.2 AC003986.2 AC003991.1 AC004053.1 AC004069.1 AC004156.1 AC004160.1 AC004232.1 AC004233.1 AC004233.2 AC004233.3 AC004263.1 AC004466.1 AC004466.2 AC004471.1 AC004477.3 AC004520.1 AC004691.1
AC004706.1 AC004754.1 AC004771.3 AC004771.4 AC004803.1 AC004817.3 AC004825.2 AC004828.1 AC004832.4 AC004839.2 AC004854.2 AC004869.2 AC004882.2 AC004895.1 AC004908.2 AC004917.1 AC004918.4 AC005005.3 AC005013.1 AC005154.3 AC005154.4 AC005162.2 AC005180.1 AC005197.1 AC005224.1
AC005225.2 AC005229.4 AC005253.1 AC005256.1 AC005280.1 AC005288.1 AC005304.1 AC005332.1 AC005332.2 AC005332.4 AC005342.1 AC005355.1 AC005381.1 AC005410.2 AC005479.1 AC005486.1 AC005520.5 AC005523.1 AC005537.1 AC005540.1 AC005597.1 AC005606.2 AC005609.5 AC005614.1 AC005618.1
AC005625.1 AC005692.1 AC005696.1 AC005696.2 AC005703.1 AC005722.4 AC005725.1 AC005726.2 AC005736.2 AC005740.4 AC005746.2 AC005759.1 AC005779.2 AC005785.1 AC005786.2 AC005828.2 AC005828.4 AC005837.4 AC005906.2 AC005912.2 AC005920.1 AC005920.2 AC005921.2 AC005972.1 AC005972.3
AC006026.3 AC006055.1 AC006058.3 AC006111.3 AC006116.9 AC006157.1 AC006213.2 AC006238.1 AC006270.1 AC006299.1 AC006305.1 AC006357.1 AC006372.2 AC006435.1 AC006435.3 AC006441.3 AC006449.1 AC006449.2 AC006449.6 AC006450.1 AC006460.1 AC006483.2 AC006504.7 AC006547.2 AC006557.3
AC006566.1 AC006946.2 AC006947.1 AC006960.3 AC007029.1 AC007220.1 AC007223.1 AC007249.1 AC007250.1 AC007292.3 AC007327.2 AC007336.1 AC007375.3 AC007405.2 AC007405.3 AC007493.2 AC007563.2 AC007601.2 AC007637.1 AC007652.1 AC007655.1 AC007656.2 AC007663.3 AC007663.4 AC007686.3
AC007687.1 AC007728.3 AC007780.1 AC007786.2 AC007834.1 AC007849.1 AC007881.3 AC007922.3 AC007923.1 AC007938.1 AC007950.2 AC007952.4 AC007991.3 AC007993.2 AC008060.2 AC008060.4 AC008080.3 AC008083.3 AC008115.1 AC008115.3 AC008125.1 AC008147.1 AC008264.2 AC008403.3 AC008406.3
AC008429.3 AC008438.2 AC008440.3 AC008443.3 AC008443.4 AC008494.3 AC008525.2 AC008543.5 AC008567.2 AC008569.1 AC008572.1 AC008592.4 AC008608.2 AC008622.2 AC008635.1 AC008641.1 AC008655.1 AC008655.2 AC008659.1 AC008667.1 AC008667.3 AC008667.4 AC008676.1 AC008686.1 AC008687.3
AC008703.1 AC008734.2 AC008735.1 AC008735.2 AC008738.1 AC008738.6 AC008741.1 AC008750.4 AC008750.5 AC008753.2 AC008759.2 AC008763.1 AC008764.5 AC008764.6 AC008808.1 AC008808.2 AC008869.1 AC008875.1 AC008878.3 AC008897.2 AC008914.1 AC008937.1 AC008957.3 AC008966.2 AC008982.2
AC008993.3 AC009034.1 AC009041.1 AC009061.1 AC009088.3 AC009093.2 AC009093.4 AC009097.4 AC009118.1 AC009118.2 AC009126.1 AC009127.1 AC009133.2 AC009133.4 AC009139.2 AC009163.6 AC009163.7 AC009229.1 AC009229.2 AC009237.15 AC009268.2 AC009269.3 AC009271.1 AC009292.2 AC009309.1
AC009320.1 AC009396.2 AC009403.2 AC009478.1 AC009486.1 AC009495.3 AC009511.1 AC009522.1 AC009542.1 AC009560.1 AC009570.1 AC009623.2 AC009630.3 AC009656.1 AC009720.1 AC009743.1 AC009754.1 AC009812.1 AC009831.1 AC009878.1 AC009902.3 AC009948.2 AC009961.1 AC010157.1 AC010198.1
AC010205.1 AC010223.1 AC010271.2 AC010273.3 AC010319.3 AC010319.5 AC010320.1 AC010320.3 AC010320.4 AC010325.2 AC010327.5 AC010328.1 AC010333.3 AC010336.1 AC010336.2 AC010336.3 AC010336.6 AC010487.3 AC010503.1 AC010503.2 AC010504.1 AC010536.2 AC010536.3 AC010542.4 AC010542.5
AC010547.2 AC010551.1 AC010595.1 AC010641.1 AC010654.1 AC010722.1 AC010735.2 AC010761.1 AC010761.2 AC010761.5 AC010761.6 AC010768.2 AC010834.3 AC010894.3 AC010907.1 AC010907.2 AC010913.1 AC010969.2 AC010973.2 AC010976.1 AC010980.1 AC010997.2 AC010997.3 AC010997.5 AC011005.4
AC011337.1 AC011374.1 AC011442.1 AC011445.1 AC011445.2 AC011450.1 AC011455.1 AC011462.3 AC011466.1 AC011468.3 AC011468.5 AC011481.1 AC011495.2 AC011495.3 AC011498.1 AC011498.2 AC011500.3 AC011509.1 AC011510.1 AC011516.1 AC011601.1 AC011726.3 AC011731.1 AC011815.1 AC011815.2
AC011891.2 AC011897.1 AC011978.2 AC012038.1 AC012065.1 AC012150.1 AC012213.2 AC012306.2 AC012307.1 AC012313.7 AC012317.1 AC012355.1 AC012358.1 AC012358.3 AC012363.1 AC012368.1 AC012370.1 AC012409.1 AC012442.2 AC012456.2 AC012485.1 AC012508.1 AC012508.2 AC012531.1 AC012572.1
AC012593.1 AC012615.1 AC012615.4 AC012676.1 AC012676.3 AC012676.4 AC013394.1 AC013451.2 AC013565.3 AC013726.1 AC013731.1 AC015468.3 AC015574.1 AC015631.1 AC015660.3 AC015712.1 AC015712.7 AC015722.2 AC015726.1 AC015726.2 AC015795.1 AC015802.4 AC015813.1 AC015813.4 AC015819.2
AC015849.2 AC015853.2 AC015871.4 AC015911.2 AC015912.3 AC015936.2 AC015967.1 AC016027.1 AC016257.1 AC016383.1 AC016396.2 AC016405.2 AC016526.4 AC016586.1 AC016737.2 AC016738.1 AC016751.2 AC016773.1 AC016831.1 AC016876.3 AC016877.3 AC016999.1 AC017083.1 AC017100.1 AC017104.1
AC018442.2 AC018445.1 AC018521.2 AC018521.3 AC018552.3 AC018553.2 AC018558.2 AC018607.1 AC018638.7 AC018653.1 AC018653.3 AC018730.1 AC018755.1 AC018761.2 AC018761.3 AC018766.1 AC018767.2 AC018866.1 AC018926.2 AC018946.1 AC019130.1 AC019131.1 AC019131.2 AC019197.1 AC019209.1
AC019209.2 AC019254.1 AC019257.2 AC019349.1 AC020558.1 AC020656.2 AC020659.2 AC020765.2 AC020891.1 AC020907.4 AC020910.5 AC020915.1 AC020917.3 AC020922.3 AC020922.4 AC020934.2 AC020978.4 AC020978.5 AC020980.1 AC021016.3 AC021035.1 AC021087.4 AC021188.1 AC021192.1 AC021242.3
AC021491.1 AC021491.3 AC021549.1 AC021594.2 AC021739.5 AC022001.3 AC022007.1 AC022034.4 AC022087.1 AC022098.2 AC022098.4 AC022113.1 AC022146.2 AC022150.2 AC022154.1 AC022167.2 AC022182.1 AC022201.2 AC022364.1 AC022405.1 AC022467.1 AC022509.3 AC022509.4 AC022523.1 AC022558.3
AC022613.2 AC022706.1 AC022762.1 AC022784.3 AC022893.1 AC022898.2 AC022916.1 AC023034.1 AC023078.1 AC023137.1 AC023300.1 AC023302.1 AC023389.1 AC023394.1 AC023442.3 AC023509.3 AC023669.2 AC023790.2 AC024075.2 AC024267.6 AC024575.1 AC024619.1 AC024909.1 AC025048.1 AC025162.2
AC025165.5 AC025171.4 AC025171.5 AC025262.1 AC025271.3 AC025283.2 AC025287.2 AC025423.1 AC025437.4 AC025437.5 AC025442.1 AC025580.3 AC025754.1 AC025766.1 AC025822.2 AC025857.2 AC026124.2 AC026191.1 AC026202.2 AC026202.3 AC026316.2 AC026353.1 AC026367.3 AC026401.2 AC026458.2
AC026471.1 AC026471.3 AC026471.4 AC026471.5 AC026495.1 AC026691.1 AC026726.1 AC026770.1 AC026803.1 AC026803.2 AC027031.1 AC027031.2 AC027088.1 AC027237.4 AC027277.2 AC027307.1 AC027307.3 AC027335.1 AC027373.1 AC027449.1 AC027575.2 AC027601.3 AC027644.3 AC027682.2 AC027682.3
AC027682.4 AC027682.6 AC027702.1 AC027763.2 AC027801.1 AC027801.3 AC032011.1 AC034102.3 AC034102.6 AC034198.2 AC034206.1 AC034213.1 AC034232.2 AC037450.1 AC037486.1 AC037487.1 AC040174.1 AC040914.1 AC040934.1 AC040977.1 AC044849.1 AC044873.1 AC048341.2 AC048344.4 AC051618.1
AC051619.6 AC051619.7 AC051619.8 AC051649.1 AC053503.5 AC055717.2 AC055811.1 AC055811.3 AC061961.1 AC062015.1 AC063923.2 AC063962.1 AC063977.6 AC064801.1 AC064807.3 AC064836.3 AC064852.1 AC067747.1 AC067750.1 AC067817.1 AC067930.1 AC067930.3 AC067969.2 AC068025.1 AC068205.1
AC068205.2 AC068234.3 AC068295.1 AC068389.2 AC068418.1 AC068446.2 AC068473.5 AC068580.1 AC068594.1 AC068672.1 AC068675.1 AC068724.1 AC068726.1 AC068790.5 AC068790.6 AC068831.6 AC068898.1 AC068987.2 AC069079.1 AC069148.1 AC069185.1 AC069209.1 AC069213.1 AC069234.1 AC069437.1
AC069503.1 AC072062.1 AC073023.1 AC073046.1 AC073050.1 AC073127.1 AC073263.1 AC073263.2 AC073283.2 AC073288.1 AC073314.1 AC073316.1 AC073333.1 AC073342.2 AC073389.1 AC073486.1 AC073508.3 AC073530.1 AC073657.1 AC073842.2 AC073869.5 AC073896.4 AC073957.1 AC073957.2 AC073987.1
AC074011.1 AC074029.3 AC074032.1 AC074044.1 AC074050.2 AC074099.1 AC074135.1 AC074138.1 AC074183.1 AC074194.1 AC074212.1 AC074286.1 AC078802.1 AC078846.1 AC078850.2 AC078851.1 AC078883.2 AC078909.1 AC078929.1 AC078980.1 AC079031.1 AC079174.1 AC079305.1 AC079305.3 AC079313.2
AC079336.1 AC079385.3 AC079414.1 AC079447.1 AC079610.1 AC079766.1 AC079790.1 AC079834.2 AC079907.1 AC079942.1 AC079949.1 AC079949.2 AC080013.5 AC080075.1 AC080188.1 AC083801.2 AC083841.3 AC083843.2 AC083880.1 AC084018.1 AC084018.2 AC084024.3 AC084036.1 AC084082.1 AC084125.1
AC084125.4 AC084211.1 AC084262.1 AC084346.1 AC084809.1 AC084864.1 AC084871.1 AC087164.1 AC087190.2 AC087239.1 AC087257.1 AC087276.2 AC087280.2 AC087289.2 AC087289.5 AC087388.1 AC087392.5 AC087463.2 AC087477.5 AC087501.2 AC087521.3 AC087521.4 AC087623.1 AC087623.2 AC087627.1
AC087741.1 AC087749.2 AC087752.3 AC089998.4 AC090023.2 AC090099.1 AC090115.1 AC090260.1 AC090360.1 AC090398.1 AC090409.1 AC090502.2 AC090527.3 AC090589.3 AC090607.4 AC090607.5 AC090617.1 AC090617.2 AC090826.2 AC090844.2 AC090907.1 AC090912.1 AC090912.3 AC090948.2 AC090952.2
AC090970.1 AC090983.1 AC091027.2 AC091045.1 AC091062.1 AC091078.2 AC091133.3 AC091179.1 AC091180.5 AC091182.2 AC091212.1 AC091271.1 AC091493.1 AC091564.2 AC091564.6 AC091588.1 AC091965.1 AC092067.1 AC092068.1 AC092117.1 AC092119.2 AC092119.3 AC092120.1 AC092142.2 AC092143.2
AC092168.2 AC092171.4 AC092265.1 AC092279.1 AC092295.1 AC092332.1 AC092336.1 AC092431.1 AC092435.1 AC092447.4 AC092468.1 AC092535.4 AC092567.1 AC092620.1 AC092634.4 AC092653.1 AC092667.1 AC092675.1 AC092720.1 AC092807.1 AC092807.2 AC092807.3 AC092828.1 AC092944.1 AC093010.2
AC093010.3 AC093072.1 AC093152.1 AC093248.1 AC093249.2 AC093277.1 AC093334.1 AC093424.1 AC093458.1 AC093459.1 AC093484.2 AC093484.4 AC093496.1 AC093503.1 AC093512.1 AC093523.1 AC093620.1 AC093627.7 AC093677.2 AC093702.1 AC093732.2 AC093752.2 AC093821.1 AC093904.1 AC093916.1
AC095057.2 AC096536.2 AC096558.2 AC096649.1 AC096745.2 AC096920.1 AC096921.2 AC097347.1 AC097358.2 AC097372.1 AC097382.1 AC097532.2 AC097639.1 AC097724.1 AC098614.1 AC098828.2 AC098850.2 AC098934.4 AC099313.1 AC099343.2 AC099499.1 AC099508.1 AC099524.1 AC099541.1 AC099684.3
AC099811.5 AC100768.1 AC100775.1 AC100778.2 AC100778.3 AC100788.1 AC100791.1 AC100791.2 AC100793.2 AC100810.3 AC100821.2 AC100830.2 AC100835.1 AC100872.2 AC103591.3 AC103691.2 AC103724.3 AC103808.3 AC103925.1 AC103952.1 AC103996.2 AC104063.1 AC104116.1 AC104123.1 AC104187.1
AC104365.2 AC104389.5 AC104472.1 AC104506.1 AC104521.1 AC104532.2 AC104564.2 AC104564.3 AC104564.4 AC104640.1 AC104653.2 AC104662.2 AC104667.1 AC104695.4 AC104984.1 AC104984.2 AC104985.1 AC104985.2 AC105020.6 AC105105.1 AC105137.2 AC105180.1 AC105206.1 AC105219.2 AC105275.2
AC105290.1 AC105389.1 AC105393.2 AC105415.1 AC105935.1 AC106028.2 AC106732.1 AC106739.1 AC106789.1 AC106791.2 AC106795.2 AC106795.3 AC106799.1 AC106820.4 AC106872.9 AC106874.1 AC107021.1 AC107072.1 AC107294.1 AC107373.2 AC108002.1 AC108025.1 AC108037.1 AC108058.1 AC108066.1
AC108134.2 AC108134.3 AC108136.1 AC108142.1 AC108449.1 AC108482.1 AC108488.1 AC108693.2 AC108751.4 AC108868.2 AC109322.1 AC109347.2 AC109349.1 AC109460.4 AC109597.2 AC110058.1 AC110285.5 AC110285.6 AC110760.1 AC110767.1 AC110769.2 AC110792.2 AC111149.2 AC111152.2 AC112220.2
AC112236.2 AC112907.1 AC112907.3 AC113361.1 AC113391.2 AC113398.2 AC114271.1 AC114488.3 AC114489.1 AC114730.1 AC114737.3 AC114781.2 AC114803.1 AC114956.1 AC114956.3 AC115102.1 AC115618.1 AC115619.1 AC116021.1 AC116025.2 AC116036.2 AC116337.3 AC116351.2 AC116651.1 AC117383.1
AC117394.2 AC117490.2 AC118553.1 AC118754.2 AC118755.2 AC119427.1 AC119800.1 AC120024.1 AC120114.2 AC120498.9 AC121247.1 AC121338.1 AC121338.2 AC121493.1 AC121757.1 AC121761.2 AC122710.1 AC122719.2 AC123595.2 AC123912.1 AC123912.2 AC124067.2 AC124067.4 AC124254.2 AC124276.1
AC124784.1 AC124861.1 AC124944.1 AC125421.1 AC125494.1 AC125494.2 AC125603.1 AC125611.3 AC125613.1 AC126118.1 AC126177.3 AC126696.1 AC126755.3 AC126763.1 AC126773.6 AC127002.2 AC127024.4 AC127024.5 AC127459.1 AC127521.1 AC127522.1 AC128687.2 AC128709.1 AC128709.3 AC129492.2
AC129510.1 AC130343.2 AC130371.2 AC130404.1 AC131009.2 AC131009.3 AC131212.1 AC131235.3 AC131902.1 AC131934.1 AC132825.2 AC132872.1 AC132872.2 AC132872.3 AC133106.1 AC133550.2 AC133550.3 AC133552.5 AC134043.2 AC134312.6 AC134349.1 AC134682.1 AC134772.1 AC135012.2 AC135048.3
AC135050.5 AC135166.1 AC135178.4 AC135279.4 AC135388.1 AC135457.1 AC135507.1 AC135782.2 AC135782.3 AC136475.5 AC136475.7 AC136618.1 AC137579.2 AC137590.2 AC137630.3 AC137735.1 AC138057.1 AC138123.1 AC138207.4 AC138393.3 AC138466.1 AC138512.1 AC138907.2 AC138932.2 AC138932.5
AC139149.1 AC139493.2 AC139530.1 AC139887.1 AC140118.1 AC140725.1 AC142472.1 AC144450.1 AC144833.1 AC144836.1 AC145124.1 AC145207.2 AC145285.3 AC145285.6 AC145423.3 AC147067.1 AC147651.3 AC211433.2 AC211476.2 AC231533.1 AC233280.1 AC233701.1 AC233728.1 AC233992.1 AC233992.3
AC234772.2 AC239799.1 AC239800.2 AC239803.1 AC242426.2 AC242426.3 AC242842.1 AC243547.2 AC243571.2 AC243585.2 AC243829.1 AC243960.1 AC244453.1 AC244453.2 AC244453.3 AC244517.9 AC245014.1 AC245014.3 AC245052.1 AC245088.2 AC245100.1 AC245140.2 AC245884.1 AC245884.8 AC246680.1
AC246785.3 AC254629.1 AC254633.1 ACAA1 ACAA2 ACACA ACACB ACAD10 ACAD11 ACAD8 ACAD9 ACADL ACADM ACADS ACADSB ACADVL ACAN ACAP1 ACAP2 ACAP3 ACAT1 ACAT2 ACBD3 ACBD4 ACBD5
ACBD7 ACCS ACD ACE ACE2 ACE3P ACER1 ACER2 ACER3 ACHE ACIN1 ACKR2 ACKR3 ACLY ACO1 ACO2 ACOT1 ACOT11 ACOT12 ACOT13 ACOT2 ACOT6 ACOT7 ACOT8 ACOT9
ACOX1 ACOX2 ACOX3 ACOXL ACP1 ACP2 ACP3 ACP6 ACP7 ACRBP ACSBG1 ACSBG2 ACSF2 ACSF3 ACSL1 ACSL3 ACSL4 ACSL5 ACSL6 ACSM1 ACSM3 ACSM4 ACSS1 ACSS2 ACSS3
ACTA1 ACTA2 ACTB ACTG1 ACTG1P19 ACTG1P23 ACTG1P25 ACTL6A ACTL6B ACTL9 ACTMAP ACTN1 ACTN1-DT ACTN2 ACTN3 ACTN4 ACTR10 ACTR1A ACTR1B ACTR2 ACTR3 ACTR3B ACTR3C ACTR5 ACTR6
ACTR8 ACVR1 ACVR1B ACVR1C ACVR2A ACVR2B ACVR2B-AS1 ACVRL1 ACY1 ACY3 ACYP1 ACYP2 AD000671.3 ADA ADAD2 ADAM10 ADAM11 ADAM12 ADAM15 ADAM17 ADAM19 ADAM22 ADAM23 ADAM29 ADAM32
ADAM8 ADAM9 ADAMTS1 ADAMTS10 ADAMTS12 ADAMTS14 ADAMTS15 ADAMTS17 ADAMTS18 ADAMTS19 ADAMTS2 ADAMTS20 ADAMTS3 ADAMTS4 ADAMTS5 ADAMTS6 ADAMTS7 ADAMTS7P3 ADAMTS9 ADAMTS9-AS1 ADAMTSL1 ADAMTSL2 ADAMTSL3 ADAMTSL4 ADAMTSL5
ADAP1 ADAP2 ADAR ADARB1 ADARB2 ADARB2-AS1 ADAT1 ADAT2 ADAT3 ADCK1 ADCK2 ADCK5 ADCY1 ADCY10P1 ADCY3 ADCY4 ADCY5 ADCY6 ADCY6-DT ADCY7 ADCY8 ADCY9 ADCYAP1 ADCYAP1R1 ADD1
ADD2 ADD3 ADD3-AS1 ADGB ADGB-DT ADGRA1 ADGRA2 ADGRA3 ADGRA3P1 ADGRB1 ADGRB2 ADGRB3 ADGRD1 ADGRE2 ADGRE3 ADGRE5 ADGRF3 ADGRF5P1 ADGRG1 ADGRG2 ADGRG3 ADGRG4 ADGRG6 ADGRG7 ADGRL1
ADGRL1-AS1 ADGRL2 ADGRL3 ADGRL4 ADGRV1 ADH1C ADH5 ADH7 ADHFE1 ADI1 ADIPOQ ADIPOR1 ADIPOR2 ADIRF ADISSP ADK ADM ADM2 ADNP ADNP-AS1 ADNP2 ADO ADORA1 ADORA2A ADORA2A-AS1
ADORA2B ADPGK ADPGK-AS1 ADPRH ADPRHL1 ADPRM ADPRS ADRA1A ADRA1B ADRA1D ADRA2A ADRA2B ADRA2C ADRB1 ADRM1 ADSL ADSS1 ADSS2 ADTRP AEBP1 AEBP2 AEN AF001548.2 AF067845.5 AF096876.1
AF106564.1 AF111167.1 AF111169.1 AF111169.2 AF121898.1 AF124730.1 AF129075.2 AF129408.1 AF131215.2 AF131216.4 AF181450.1 AF213884.3 AF233439.2 AF279873.3 AFAP1 AFAP1-AS1 AFAP1L1 AFAP1L2 AFDN AFF1 AFF2 AFF3 AFF4 AFF4-DT AFG1L
AFG2A AFG2B AFG3L1P AFG3L2 AFMID AFP AFTPH AGA AGAP1 AGAP1-IT1 AGAP2 AGAP2-AS1 AGAP3 AGBL1-AS1 AGBL2 AGBL3 AGBL4 AGBL4-AS1 AGBL5 AGBL5-AS1 AGER AGFG1 AGFG2 AGGF1 AGGF1P6
AGGF1P7 AGK AGK-DT AGL AGMAT AGMO AGO1 AGO2 AGO3 AGO4 AGPAT1 AGPAT2 AGPAT3 AGPAT4 AGPAT5 AGPS AGPS-DT AGR2 AGRN AGTPBP1 AGTR1 AGTRAP AGXT AHCTF1 AHCY
AHCYL1 AHCYL2 AHDC1 AHI1 AHI1-DT AHNAK AHNAK2 AHR AHRR AHSA1 AHSA2P AIDA AIF1L AIFM1 AIFM1P1 AIFM3 AIG1 AIG1P1 AIM2 AIMP1 AIMP1P1 AIMP2 AIP AIPL1 AIRIM
AJ003147.1 AJ003147.2 AJ009632.2 AJAP1 AJUBA AK1 AK2 AK3 AK4 AK5 AK6 AK7 AK8 AK9 AKAIN1 AKAP1 AKAP1-DT AKAP10 AKAP11 AKAP12 AKAP13 AKAP17A AKAP19 AKAP2 AKAP3
AKAP5 AKAP6 AKAP7 AKAP8 AKAP8L AKAP9 AKIP1 AKIRIN1 AKIRIN2 AKNA AKNAD1 AKR1A1 AKR1B1 AKR1D1 AKR1E2 AKR7A2 AKT1 AKT1S1 AKT2 AKT3 AKTIP AL008635.1 AL008723.1 AL009181.1 AL020996.1
AL020997.2 AL021408.1 AL021578.1 AL021707.3 AL021707.5 AL021707.6 AL021707.7 AL021878.2 AL022157.1 AL022313.2 AL022315.1 AL022318.1 AL022322.1 AL022322.2 AL022323.2 AL022323.4 AL022328.3 AL023693.1 AL023803.3 AL023806.1 AL023881.1 AL031123.2 AL031274.1 AL031432.1 AL031432.3
AL031587.4 AL031665.2 AL031673.1 AL031709.1 AL031710.2 AL031848.1 AL031848.2 AL032821.1 AL033381.2 AL033528.2 AL033543.1 AL034374.1 AL034428.1 AL034548.1 AL035404.2 AL035420.3 AL035427.1 AL035696.1 AL035701.1 AL049597.2 AL049775.2 AL049780.2 AL049794.2 AL049796.1 AL049812.2
AL049836.2 AL049840.4 AL049870.3 AL049874.3 AL050403.2 AL050404.1 AL078645.1 AL080251.1 AL080276.2 AL109614.1 AL109741.3 AL109811.4 AL109914.1 AL109945.1 AL109976.1 AL110115.1 AL110292.1 AL110504.1 AL117332.1 AL117335.1 AL117341.1 AL117378.2 AL117379.1 AL118522.1 AL118558.3
AL121578.3 AL121655.1 AL121672.1 AL121672.3 AL121761.1 AL121772.3 AL121790.2 AL121906.1 AL121906.2 AL121944.1 AL121970.1 AL121987.1 AL122008.1 AL122023.1 AL132640.3 AL132642.1 AL132655.3 AL132711.1 AL132712.1 AL132801.1 AL132857.1 AL133232.1 AL133240.1 AL133297.1 AL133304.1
AL133329.1 AL133346.1 AL133372.2 AL133396.2 AL133467.2 AL133481.1 AL133551.1 AL135902.2 AL135905.1 AL135910.1 AL136090.1 AL136115.1 AL136131.3 AL136172.1 AL136221.1 AL136295.2 AL136301.1 AL136309.4 AL136360.2 AL136361.1 AL136369.2 AL136376.1 AL136501.1 AL136982.7 AL137009.1
AL137027.1 AL137060.3 AL137071.1 AL137078.2 AL137230.1 AL137798.1 AL137802.2 AL137856.1 AL138760.1 AL138762.1 AL138767.1 AL138831.1 AL138831.2 AL138885.2 AL138895.1 AL138899.1 AL138900.2 AL138966.2 AL138995.1 AL139023.1 AL139035.1 AL139099.4 AL139246.4 AL139246.5 AL139254.1
AL139280.1 AL139286.2 AL139287.1 AL139288.1 AL139349.1 AL139384.2 AL139412.1 AL139420.2 AL139424.1 AL139807.1 AL157378.1 AL157392.3 AL157392.4 AL157400.5 AL157414.1 AL157813.1 AL157832.1 AL157884.2 AL157888.1 AL157904.1 AL158055.1 AL158151.3 AL158151.4 AL158152.2 AL158163.1
AL158211.3 AL158817.1 AL158832.1 AL158835.2 AL158847.1 AL159153.1 AL160290.1 AL160291.1 AL160313.1 AL160408.2 AL160408.4 AL160411.1 AL160413.1 AL161640.1 AL161645.1 AL161668.1 AL161669.3 AL161725.2 AL161729.1 AL161729.2 AL161756.1 AL161757.2 AL161772.1 AL161785.2 AL161785.3
AL161937.1 AL162151.1 AL162171.1 AL162231.2 AL162258.2 AL162274.1 AL162311.3 AL162386.2 AL162412.1 AL162497.1 AL162595.2 AL162713.1 AL162724.1 AL162741.1 AL163953.1 AL352984.1 AL353052.2 AL353150.1 AL353600.1 AL353622.2 AL353651.1 AL353708.1 AL353708.3 AL353732.1 AL353747.2
AL353771.1 AL353801.3 AL353803.4 AL354707.1 AL354811.1 AL354824.1 AL354836.1 AL354892.1 AL354919.1 AL354919.2 AL354984.1 AL355001.2 AL355075.4 AL355076.2 AL355297.2 AL355312.2 AL355472.2 AL355483.2 AL355490.2 AL355581.1 AL355607.1 AL355773.1 AL355803.1 AL355922.4 AL356259.1
AL356310.1 AL356414.1 AL356441.1 AL356488.2 AL356489.1 AL356859.1 AL357033.3 AL357054.3 AL357054.4 AL357078.1 AL357127.1 AL357140.2 AL357314.1 AL357673.2 AL358472.4 AL358473.1 AL358613.2 AL358781.1 AL358790.1 AL358933.1 AL358972.1 AL359095.1 AL359182.1 AL359232.1 AL359258.2
AL359317.1 AL359397.1 AL359532.1 AL359551.1 AL359636.1 AL359710.1 AL359711.2 AL359715.1 AL359764.1 AL359878.1 AL360012.1 AL360182.2 AL360268.1 AL360268.2 AL365295.1 AL365356.4 AL365436.2 AL389889.1 AL390195.1 AL390254.1 AL390294.1 AL390718.1 AL390719.2 AL390778.2 AL390816.2
AL390860.1 AL390866.1 AL390961.2 AL391069.3 AL391262.1 AL391421.1 AL391834.1 AL391834.2 AL392046.1 AL392083.1 AL392086.1 AL392172.1 AL441943.2 AL442125.2 AL442128.2 AL445237.1 AL445248.1 AL445288.1 AL445307.1 AL445490.1 AL445645.1 AL445647.1 AL445685.1 AL449266.1 AL449423.1
AL450344.3 AL450345.1 AL450468.2 AL450992.1 AL451007.2 AL451042.1 AL451069.2 AL451085.1 AL451137.2 AL499627.1 AL512288.1 AL512366.1 AL512380.2 AL512488.1 AL512506.1 AL512598.1 AL512604.3 AL512625.2 AL512652.1 AL513128.1 AL513211.1 AL513314.1 AL513314.2 AL513320.1 AL513324.1
AL513534.2 AL583722.1 AL583722.2 AL583722.3 AL583839.1 AL589684.1 AL589739.1 AL589843.1 AL589923.1 AL589990.1 AL590644.1 AL590666.3 AL590705.1 AL590714.1 AL590787.1 AL590822.1 AL590867.1 AL591222.1 AL591845.1 AL592071.1 AL592146.1 AL592164.1 AL592166.1 AL592182.1 AL592295.4
AL592424.1 AL592464.2 AL592494.2 AL596087.3 AL596094.1 AL596223.2 AL596442.2 AL606760.2 AL606970.1 AL606970.2 AL627171.1 AL627230.4 AL645608.1 AL645608.7 AL645608.8 AL645924.1 AL645939.4 AL645941.1 AL645941.3 AL662791.1 AL662797.1 AL662844.3 AL662844.4 AL662884.1 AL663074.1
AL669970.2 AL672277.1 AL691403.2 AL691432.2 AL691482.3 AL713866.1 AL731555.1 AL731563.3 AL731577.2 AL732314.6 AL732437.1 AL807740.1 AL807761.3 AL844908.1 AL928654.2 ALAD ALAS1 ALCAM ALDH16A1 ALDH18A1 ALDH1A1 ALDH1A2 ALDH1A3 ALDH1A3-AS1 ALDH1B1
ALDH1L1 ALDH1L2 ALDH2 ALDH3A1 ALDH3A2 ALDH3B1 ALDH3B2 ALDH4A1 ALDH5A1 ALDH6A1 ALDH7A1 ALDH7A1P2 ALDH9A1 ALDOA ALDOC ALG1 ALG10 ALG10B ALG11 ALG12 ALG13 ALG14 ALG1L10P ALG1L9P ALG2
ALG3 ALG5 ALG6 ALG8 ALG9 ALK ALKAL2 ALKBH1 ALKBH2 ALKBH3 ALKBH3-AS1 ALKBH4 ALKBH5 ALKBH6 ALKBH7 ALKBH8 ALMS1 ALOX12 ALOX12B ALOX15 ALOX5 ALOXE3 ALPK1 ALPK3 ALPL
ALS2 ALS2CL ALX1 ALX4 ALYREF AMACR AMBP AMBRA1 AMD1 AMDHD1 AMDHD2 AMER1 AMER3 AMFR AMH AMIGO1 AMIGO2 AMIGO3 AMMECR1 AMMECR1L AMN AMN1 AMN1-AS1 AMOT AMOTL1
AMOTL2 AMPD1 AMPD2 AMPD3 AMPH AMZ1 AMZ2 AMZ2P1 ANAPC1 ANAPC10 ANAPC11 ANAPC13 ANAPC15 ANAPC16 ANAPC2 ANAPC4 ANAPC5 ANAPC7 ANG ANGEL1 ANGEL2 ANGPT1 ANGPTL1 ANGPTL2 ANGPTL4
ANGPTL6 ANK1 ANK2 ANK3 ANKAR ANKDD1A ANKDD1B ANKEF1 ANKFY1 ANKH ANKHD1 ANKHD1-DT ANKHD1-EIF4EBP3 ANKIB1 ANKLE1 ANKLE2 ANKMY1 ANKMY2 ANKRA2 ANKRD1 ANKRD10 ANKRD11 ANKRD11-AS2 ANKRD12 ANKRD13A
ANKRD13B ANKRD13C ANKRD13C-DT ANKRD13D ANKRD16 ANKRD17 ANKRD17-DT ANKRD18B ANKRD19P ANKRD2 ANKRD20A1 ANKRD20A11P ANKRD20A18P ANKRD20A3P ANKRD20A5P ANKRD20A8P ANKRD22 ANKRD23 ANKRD24 ANKRD26 ANKRD26P4 ANKRD27 ANKRD28 ANKRD29 ANKRD31
ANKRD33B ANKRD33BP1 ANKRD34A ANKRD34B ANKRD34C-AS1 ANKRD35 ANKRD36 ANKRD36B ANKRD36BP2 ANKRD36C ANKRD37 ANKRD39 ANKRD40 ANKRD40CL ANKRD42 ANKRD42-DT ANKRD44 ANKRD44-IT1 ANKRD45 ANKRD46 ANKRD49 ANKRD50 ANKRD52 ANKRD53 ANKRD54
ANKRD55 ANKRD55-AS1 ANKRD6 ANKRD62 ANKRD63 ANKRD7 ANKRD9 ANKS1A ANKS1B ANKS3 ANKS6 ANKUB1 ANKZF1 ANLN ANO1 ANO10 ANO2 ANO3 ANO4 ANO6 ANO7 ANO8 ANO9 ANOS1 ANP32A
ANP32B ANP32E ANPEP ANTKMT ANTXR1 ANTXR2 ANXA1 ANXA11 ANXA2 ANXA2R ANXA2R-AS1 ANXA3 ANXA4 ANXA5 ANXA6 ANXA7 ANXA8 ANXA8L1 ANXA9 AOC1 AOC2 AOPEP AOX1 AOX2P AP000235.1
AP000254.2 AP000282.1 AP000290.1 AP000317.1 AP000347.2 AP000350.5 AP000350.7 AP000424.2 AP000439.3 AP000547.3 AP000640.1 AP000692.2 AP000757.2 AP000769.2 AP000777.2 AP000781.1 AP000842.1 AP000864.1 AP000879.2 AP000892.1 AP000894.3 AP000894.4 AP000911.1 AP000936.1 AP000944.1
AP001005.3 AP001011.1 AP001046.1 AP001062.1 AP001062.2 AP001062.3 AP001063.1 AP001107.2 AP001107.3 AP001107.5 AP001109.1 AP001160.2 AP001160.3 AP001172.2 AP001178.1 AP001178.3 AP001198.2 AP001267.1 AP001267.2 AP001267.4 AP001269.4 AP001363.2 AP001372.1 AP001412.1 AP001432.1
AP001434.1 AP001437.1 AP001442.1 AP001453.1 AP001469.1 AP001476.1 AP001476.2 AP001496.2 AP001599.1 AP001619.1 AP001619.2 AP001625.2 AP001652.1 AP001970.1 AP001972.4 AP001999.1 AP002433.1 AP002478.2 AP002770.1 AP002807.1 AP002840.2 AP002892.2 AP002893.1 AP003031.1 AP003049.2
AP003059.1 AP003059.2 AP003064.1 AP003068.1 AP003068.3 AP003071.4 AP003096.1 AP003119.1 AP003119.3 AP003306.2 AP003354.1 AP003419.2 AP003419.3 AP003469.3 AP003501.1 AP003550.1 AP003555.1 AP003774.1 AP003900.1 AP004609.1 AP004609.3 AP005137.2 AP005262.2 AP005264.1 AP005329.3
AP005432.2 AP005482.2 AP005901.2 AP006219.1 AP006287.2 AP006545.2 AP006621.1 AP006623.1 AP007216.2 AP1AR AP1B1 AP1G1 AP1G2 AP1M1 AP1M2 AP1S1 AP1S2 AP1S3 AP2A1 AP2A2 AP2B1 AP2M1 AP2S1 AP3B1 AP3B2
AP3D1 AP3M1 AP3M2 AP3S1 AP3S2 AP4B1 AP4E1 AP4M1 AP4S1 AP5B1 AP5M1 AP5S1 AP5Z1 APAF1 APBA1 APBA2 APBA3 APBB1 APBB1IP APBB2 APBB3 APC APC2 APCDD1 APCDD1L
APCDD1L-DT APCS APEH APEX1 APEX2 APH1A APH1B API5 APIP APLF APLN APLNR APLP1 APLP2 APMAP APOBEC3B APOBEC3C APOBEC3D APOBEC3G APOC3 APOD APOH APOL2 APOL3 APOLD1
APOM APOO APOOL APP APP-DT APPBP2 APPL1 APPL2 APRT APTR APTX AQP1 AQP10 AQP11 AQP3 AQP4 AQP5 AQP5-AS1 AQP6 AQP7 AQP8 AQR AR ARAF ARAP1
ARAP2 ARAP2-AS1 ARAP3 ARB2A ARC ARCN1 AREG AREL1 ARF1 ARF3 ARF4 ARF5 ARF6 ARFGAP1 ARFGAP2 ARFGAP3 ARFGEF1 ARFGEF1-DT ARFGEF2 ARFGEF3 ARFIP1 ARFIP2 ARFRP1 ARG2 ARGLU1
ARHGAP1 ARHGAP10 ARHGAP11A ARHGAP11B-DT ARHGAP12 ARHGAP15 ARHGAP17 ARHGAP18 ARHGAP19 ARHGAP19-SLIT1 ARHGAP20 ARHGAP21 ARHGAP22 ARHGAP23 ARHGAP24 ARHGAP25 ARHGAP26 ARHGAP27 ARHGAP27P1-BPTFP1-KPNA2P3 ARHGAP28 ARHGAP29 ARHGAP29-AS1 ARHGAP31 ARHGAP31-AS1 ARHGAP32
ARHGAP33 ARHGAP35 ARHGAP39 ARHGAP4 ARHGAP40 ARHGAP42 ARHGAP42-AS1 ARHGAP44 ARHGAP44-AS1 ARHGAP45 ARHGAP5 ARHGAP6 ARHGAP8 ARHGAP9 ARHGDIA ARHGDIB ARHGDIG ARHGEF1 ARHGEF10 ARHGEF10L ARHGEF11 ARHGEF12 ARHGEF15 ARHGEF16 ARHGEF17
ARHGEF17-AS1 ARHGEF18 ARHGEF19 ARHGEF2 ARHGEF2-AS1 ARHGEF2-AS2 ARHGEF25 ARHGEF26 ARHGEF26-AS1 ARHGEF28 ARHGEF3 ARHGEF3-AS1 ARHGEF33 ARHGEF35 ARHGEF37 ARHGEF38 ARHGEF39 ARHGEF4 ARHGEF4-AS1 ARHGEF40 ARHGEF6 ARHGEF7 ARHGEF7-AS2 ARHGEF9 ARID1A
ARID1B ARID2 ARID3A ARID3B ARID3C ARID4A ARID4B ARID5A ARID5B ARIH1 ARIH2 ARIH2OS ARK2C ARK2N ARL1 ARL10 ARL11 ARL13B ARL14 ARL14EP ARL14EPL ARL14EPP1 ARL15 ARL16 ARL17A
ARL17B ARL2 ARL2-SNX15 ARL2BP ARL3 ARL4A ARL4C ARL4D ARL5A ARL5B ARL6 ARL6IP1 ARL6IP4 ARL6IP5 ARL6IP6 ARL8A ARL8B ARLN ARMC1 ARMC10 ARMC2 ARMC3 ARMC5 ARMC6 ARMC7
ARMC8 ARMC9 ARMCX1 ARMCX2 ARMCX3 ARMCX4 ARMCX5 ARMCX5-GPRASP2 ARMCX6 ARMH1 ARMH3 ARMH4 ARNT ARNT2 ARNT2-DT ARPC1A ARPC1B ARPC2 ARPC3 ARPC4 ARPC4-TTLL3 ARPC5 ARPC5L ARPIN ARPIN-AP3S2
ARPP19 ARPP21 ARPP21-AS1 ARRB1 ARRB2 ARRDC1 ARRDC1-AS1 ARRDC2 ARRDC3 ARRDC3-AS1 ARRDC4 ARSA ARSB ARSD ARSF ARSG ARSI ARSJ ARSK ARSL ART5 ARTN ARV1 ARVCF ARX
AS3MT ASAH1 ASAH2B ASAP1 ASAP2 ASAP3 ASB1 ASB11 ASB13 ASB15 ASB15-AS1 ASB16-AS1 ASB2 ASB5 ASB6 ASB7 ASB8 ASB9 ASCC1 ASCC2 ASCC3 ASCL1 ASCL2 ASCL5 ASF1A
